# GO0060395 smad protein signal transduction

Organism: Mus musculus
Source: miEAA, miRWalk GO mature

microRNAs (22):
mmu-miR-106b-5p mmu-miR-122-5p mmu-miR-155-5p mmu-miR-15a-5p mmu-miR-16-5p mmu-miR-17-5p mmu-miR-18a-5p mmu-miR-1a-3p mmu-miR-20a-5p mmu-miR-23b-3p mmu-miR-24-3p mmu-miR-27b-3p mmu-miR-297a-5p mmu-miR-301b-3p mmu-miR-30e-5p mmu-miR-324-3p mmu-miR-340-5p mmu-miR-34b-5p mmu-miR-541-5p mmu-miR-758-3p mmu-miR-7b-5p mmu-miR-9-5p
